Organism: Homo sapiens
Source: Harmonizome
Proteins glycosylated by saccharide ligands from glycosylation site citations

## G82140BL
Genes: EGFR

## G38756OC
Genes: CD4

## G01817YC
Genes: THPO

## G67173FM
Genes: UMOD

## G80735OA
Genes: ACE2, IGHM, TIGD6, TPP1

## G44339YF
Genes: PAEP

## G96170OK
Genes: SELL, THPO

## G97428EW
Genes: EPO, PLAT

## G09724ZC
Genes: IFNGR1, PSAP

## G32152BH
Genes: PSAP

## G33947BV
Genes: GYPA

## G76630AE
Genes: PROC

## G10073SM
Genes: APOB, ARSA

## G20966IA
Genes: CD4

## G01450UB
Genes: EPO

## G87384DY
Genes: ACE2

## G66129DI
Genes: NAGA

## G38946SH
Genes: KLK3

## G49043NO
Genes: KLK3

## G71146MY
Genes: TIMP1

## G71569SN
Genes: CFI, SEMA4D

## G26123CC
Genes: IGHA1

## G15486FH
Genes: A2M, ACE2, ACP3, IGHM

## G07410AW
Genes: ACE2, EPO

## G34527RW
Genes: PSAP

## G14985NB
Genes: KLK3

## G70757IC
Genes: ICAM3

## G60070LT
Genes: ACE2, ITIH4

## G61751GZ
Genes: F3, IFNG, RHO

## G07262RR
Genes: CELA3B


Collection: GlyGen Glycosylated Proteins
